negative regulation of tube lumen cavitation
Caenorhabditis elegans, Gene Ontology annotations

Any process that stops, prevents or reduces the frequency, rate or extent of tube lumen cavitation.

Identifier: GO:1903133
Parent terms: is a negative regulation of developmental process; is a negative regulation of multicellular organismal process; is a regulation of tube lumen cavitation
Regulates: negatively regulates tube lumen cavitation
Aspect: biological process
Evidence codes: IMP mutant phenotype

Genes annotated directly (1):
- let-653 (Protein let-653): involved in, IMP PMID:27482894
